Organism: Arabidopsis thaliana
Source: Gene Ontology annotations
Aspect: molecular function
Evidence codes: IDA direct assay; IEA electronic annotation; IMP mutant phenotype; ISS sequence or structural similarity

Genes annotated directly (1):
- OMT1: enables, IMP PMID:12777055; IEA; ISS PMID:10700397

Shown not to apply (1):
- AT4G35160: enables, IDA PMID:26484897

GO term: caffeate O-methyltransferase activity
Catalysis of the reaction: S-adenosyl-L-methionine + 3,4-dihydroxy-trans-cinnamate = S-adenosyl-L-homocysteine + 3-methoxy-4-hydroxy-trans-cinnamate.
Identifier: GO:0047763
Parent terms: is a O-methyltransferase activity
